# ywhaq

Organism: Homo sapiens
Source: Harmonizome dataset GeneRIF Biological Term Annotations
Set type: biological term
Association: gene-biological term associations from literature-supported statements describing functions of genes
Measurement: association by literature curation

tyrosine 3-monooxygenase/tryptophan 5-monooxygenase activation protein, theta. This gene product belongs to the 14-3-3 family of proteins which mediate signal transduction by binding to phosphoserine-containing proteins. This highly conserved protein family is found in both plants and mammals, and this protein is 99% identical to the mouse and rat orthologs. This gene is upregulated in patients with amyotrophic lateral sclerosis. It contains in its 5' UTR a 6 bp tandem repeat sequence which is polymorphic, however, there is no correlation between the repeat number and the disease. [provided by RefSeq, Jul 2008] (NCBI Entrez Gene Database, 10971)

Genes (11):
BAD, BCL2, XIAP, BCL2L1, MCL1, ENDOG, YWHAB, YWHAQ, PARP1, BID, APAF1
